SALL4 18804426 CHIPCHIP XEN MOUSE
Mus musculus (genes given as human orthologs), ChEA3, literature ChIP-seq library

Content: genes bound by the factor in one published ChIP-seq study

Putative targets (777):
PTP4A2, FGFR3, ANKRD42, RYBP, PLEKHA6, ABHD4, TCERG1L, BCAT2, TMCO1, EHBP1, NHERF4, NCOA4, SLC39A8, TCEAL8, UBB, SALL4, UNC5B, STK3, CCNL2, CLIC6, GHR, SESN2, ASAH1, EDA2R, JAK2,
HRG, STK38L, CITED2, PIGR, PPP1R9A, FOXE1, MAPKAPK3, SSTR4, PCDHB16, AGPAT4, GPR146, CKMT1A, SLC38A2, BAALC, FIGNL1, FCGR3A, PFKFB3, MRO, MASTL, RAP2B, WDR74, VCPIP1, VIT, BTG2, FBXO34,
SATB2, MUC6, ERBIN, GPX7, SDC4, F3, CAT, ECT2, TFPI, MBTPS2, ERLIN2, PRRG4, LIPH, NTN3, PARD6B, NRXN2, MCHR1, RPIA, PELO, TSPAN9, MRPS31, PRKCI, CCN2, RNF170, PKM,
ORM1, SLC44A3, CDK2, NHEJ1, NPHP3, HSPE1, MINPP1, TBR1, CPA2, IVNS1ABP, GATA4, CPSF3, GSTM5, ANK3, NCAPH, AARD, SULF1, INSIG2, ALDH6A1, TRIB1, LRP4, MTTP, MMP13, RNASE6, VGLL1,
SMOC1, PPA2, ADRB3, ZMYND11, FST, TLCD5, ITGA3, BUB1, PGK1, PMM2, CMTM7, B3GNT5, CREB3, NUAK1, BCL2L1, SEMA4G, OXR1, SLC36A4, DRC8, KCNIP4, KTI12, CASTOR3P, SLC2A1, PROS1, WBP4,
ELF3, BACH2, STOML2, DPP4, RNF43, NCKAP1, PODXL, TRIM28, PYCR2, MSGN1, POLK, EGF, SLC39A14, KCNB1, BNIP3L, SEC14L1, TIMELESS, HNRNPC, PPM1A, DSE, KCNQ5, GORASP2, CHMP7, RND2, ACP1,
BCAM, NCK2, FGD4, FBL, SMAD5, CXCL11, STXBP6, ABT1, GCOM1, SOX17, SPOCK1, RNF38, FADS6, RRN3, WNK1, SNRPD3, COL4A2, DHX35, CLCN5, TAF7, STIL, PTPN12, PTBP3, SIX1, AEBP2,
LSM8, GIPC2, TMEM71, TNFRSF21, EDN1, EGFL7, ZZZ3, CELF2, SLC12A6, DHRS3, TSPAN8, RUFY3, PGM1, PLAUR, WHAMM, CPOX, SFTPD, PTPN14, CLCN3, B4GALT6, FHAD1, KLF6, MAPRE2, FBXW7, ALPK3,
EFNA1, TBL1X, MSH5, AHDC1, STMN1, NEK7, RAD54L, MAFK, CARHSP1, POLG, IL6ST, RDM1, PTK6, TTK, SREBF1, SUSD3, SLC7A7, ALDH1A1, TLR4, STRA6, EFNB2, FCER1G, GOPC, RAB17, PAICS,
APTX, TBC1D15, LEAP2, LIN28A, NRF1, PKIA, LRPAP1, TPP2, DYNC1H1, SESN3, LIPG, KCNA3, LRRC56, PARD3, STAG1, CCDC63, WDR45, CNN3, DEK, ZFP42, SHOC2, RAB5A, APLP2, LAMA1, RAP1GDS1,
RABGAP1, TOR1AIP2, GPC6, COL1A2, UTRN, GADD45G, SOAT1, RGS4, ZBTB16, DYRK3, AP1S1, TRPM2, LYPLA1, SPRY2, PPP1R2, STARD4, CEBPB, KCNH2, LRRC61, PIK3CB, SUCLG2, SRBD1, LTA4H, DNAJC10, FERMT2,
GPRC6A, TMC7, PLEKHA2, RAD52, KLHDC1, SPSB1, EFNA4, ORMDL3, PDE3B, FAM234A, OTUD7B, FGF3, REEP1, BCL10, EMB, CUEDC1, SYNCRIP, PARP16, NR5A2, ARHGDIB, CDKN1B, NADK, CCN1, SOX5, RABEP1,
FKBP1A, FSCN1, AQP11, RNASET2, ZBTB37, ARHGAP17, DSTN, PTP4A1, ARFGAP1, ID3, KTN1, ATP6V1G3, NR1I4, FOLR1, RNF24, ZFP62, STK17B, SETD5, DENND2A, VANGL1, TEX2, UBL3, BMPER, SNX30, ARFIP2,
DDX3X, DNAJB6, RACK1, LDB1, CABLES2, GBX2, TMEM9, CDK19, TOP1, GSTA4, POLR2H, NEXN, PTPRB, ANK1, SUV39H1, EML4, RCN1, MED13L, PKD1L2, CTTNBP2NL, IPMK, KLF3, ABCC5, PRDX1, ARL8B,
UAP1, DDAH1, OGT, ATP6V0A1, SLC25A17, SUPT4H1, SPON2, UQCRFS1, TRIM25, UBE2D1, NSUN2, SOCS3, ELOVL5, HK2, ARHGAP28, HMBS, S100G, RPS6KA6, MMAA, CHMP4B, TSPYL1, ELAVL4, MYRIP, PRSS23, RLIM,
DOCK8, CDK5R1, QARS, IRGC, HOXA1, MPZL2, H2BC4, QSOX2, LIM2, GTF2H5, PPM1D, CHIC2, FOXC1, CERS6, HACD4, IFNK, LRRC39, BBX, ZFAND5, ZFHX3, PLAT, PRKCE, ABCC6, FOSL2, MYH7,
RARB, IRF2, TRAM2, PCYT1B, CHCHD3, PLEKHG3, ASNS, KCNC1, SORBS3, RAP1A, SLC34A2, KBTBD3, SH3BP4, NMT2, NDRG2, COA4, ROBO2, RBMS2, NEFL, CAPN6, DOK2, IGSF11, AHCTF1, TBX3, USP13,
YAP1, LGALS3, FRZB, ELOC, CUL1, SNX16, AAK1, BAIAP2L1, FNDC3B, HNRNPAB, PUM1, WARS1, MRPL45, CACNA1D, ADPGK, WNT4, TNFRSF1B, C9, MYCN, STRN3, FGF7, ETF1, GCNT2, AJUBA, FASN,
PDX1, MCM10, UBE3C, SLC43A3, PDIA5, KIF21A, SLC23A1, ELOVL1, CHEK1, INSRR, LRIG3, KLB, SLCO4C1, NUDT4, MYBL2, SLC43A2, ELMOD1, GADD45A, ME2, TMEM86B, CLCN2, ASPH, RNASE4, CRLF3, KLHDC3,
RBBP7, ADAM19, PRDX6, RGL1, AKAP8L, ARID3B, MSH6, FANK1, RET, FEM1B, WEE1, CLTC, ACTRT3, MICU1, TEK, STAT3, RCAN1, SLC39A10, RELT, ABCD3, TAGLN2, NFATC2, RAB7A, BLOC1S4, SLBP,
AMBP, FBXO15, FAHD1, PKN1, PCMTD2, CASQ2, ALOXE3, VKORC1L1, COL27A1, HMOX1, MAPK1, COMMD10, CALD1, IL6, KDM2B, ETS2, MKLN1, SDAD1, SFT2D2, PAM, SSBP3, OPA3, DMRTA2, MSX2, RAB30,
IGSF6, KIFC3, LGI4, TBX19, CST3, SNX18, RPS20, PPP1R16B, HOMER2, RCBTB1, CLRN1, VAMP8, GNG5, KCNK13, DNASE1, ANLN, PLN, LPAR6, NF1, TTR, POU2F1, ARID5B, NFIA, TLN1, NDFIP1,
SH2D4B, GNPTAB, HMGN5, BMP2K, TCF21, WWC2, RHOQ, DAB2, EZH2, MTSS1, EHD1, LITAF, KCTD9, FBXL19, DRAM2, VAMP4, ASXL2, AIMP2, PNMA1, HEY1, SULT1E1, PER2, EFNB1, THBD, RAB21,
JUNB, CLN8, FOXE3, NFIB, AK3, AQP8, BAG2, NID1, UBE2E3, RHOF, ZYX, LATS2, GATA6, CSTF2, FGF10, L3MBTL3, PHLDB2, ANKFY1, UBE2H, SLC25A36, GBP5, TCF15, PDE8A, SPSB2, PTPA,
BNIP3, TARS1, ZBTB39, USP3, TBCC, ARHGAP12, AP1G1, STARD13, EDA, SCGB3A1, HABP2, GAB2, ASXL1, ADD1, ERO1A, CCNA2, LOXL2, RPL31, ZDHHC15, STIM1, MAP3K2, NKG7, RBBP5, SLC7A6, SPRED1,
HES1, ACVR1, FCRL1, ZSWIM3, DKKL1, FXYD1, COL4A1, SLC44A1, PPP1R10, LRRC36, CTPS1, FGFR4, LMBR1, TSN, RANBP9, HIVEP1, PDLIM1, ADPRHL1, PDE6C, PTH1R, TMEM144, GNA13, UOX, SPART, PLSCR1,
NOSTRIN, NSMAF, IP6K2, SEC24B, USP53, ENAH, PM20D2, GCNT1, PARP12, NFYA, NELL2, E2F1, RFXAP, MYO6, MTPN, BTN2A2, NPAS2, CCDC50, PNRC2, TIMP3, TLNRD1, CYS1, MED6, NID2, RBPMS,
PNRC1, LPIN1, B4GALT5, VPS4B, ENPEP, SPA17, EIF5, NKX2-1, SOX7, ZMYND8, UBE2J1, VPS26C, CLNK, LAMA4, PRPS2, OIT3, TNKS, STX5, MSRA, NGLY1, CDC7, STX3, YTHDF3, MRPS17, OSBPL6,
PDE4DIP, CERS5, PCNX1, MEIS1, LEPROT, APOC1, MAP2K4, GJA1, C3AR1, FZD3, BTC, HMG20A, VIM, CYP4X1, TBC1D1, CDC6, ANK2, RAB11FIP5, CDKN2A, ADGRL4, S100A1, CRTAP, UCP2, PPP2CB, KLF5,
RIPK2, SCAF11, RGN, RABGGTB, P4HA2, FLCN, ANKRD1, PAFAH1B3, PLK2, MAP3K1, SASH1, TBL1XR1, ATP5MC2, GPR4, CDCA7, PDE1B, NPTXR, ORC6, P4HA1, HS6ST2, SNX2, CTSA, TRMT10A, HYCC1, MMGT1,
RAB3IL1, MAP3K3, PLEKHF1, GPR183, DPM1, SP1, PITX2, SERPINH1, IRX5, PRKCB, LHFPL2, FGD3, SALL1, N4BP2, PURA, CPEB2, ITSN2, SEC62, RFK, PCDHGA6, DUSP9, ZSWIM5, ACSL5, PDGFRA, FBXL14,
CCNT2, ITM2B
